# mmu-miR-139-3p

Organism: Mus musculus
Source: Enrichr library TargetScan microRNA 2017
Set type: predicted targets of a microRNA
Resource: http://www.targetscan.org/

Genes (1893):
Hs3st1, Pla2g12a, Csrp1, Ppp1r16b, Celf4, Cacna1b, Rwdd2b, Tbkbp1, Rab5b, Hp1bp3, Sorcs1, Aldh1b1, Efemp2, Fam120c, Mfhas1, Cln6, Pom121, Ppp1r3b, Coq5, Naa40, Mmp16, Otud3, Tfrc, Ccdc25, Fam50a,
Sec24d, Gcsam, Tapt1, Gcnt2, Sema3g, Nfyb, Ntrk2, Xpr1, Utp25, Tbc1d22b, Lhx6, Fam81a, Srgap3, Ip6k1, Cog5, N4bp3, Gpatch3, Mthfd1l, Mmp19, Slc5a9, ZNF646, Mgst2, Tac1, Dennd5b, Vps13c,
Bach2, Wipf3, Arl10, Nf2, Bbs1, Snn, Ccnt2, Lck, Rab10, Epha6, Calm1, Hhla1, Olr1, Irs2, Tecpr1, Tmem201, Kbtbd2, Zfp668, Prkd1, St8sia3, Tulp3, Syt11, Inca1, Csnk2a1, Stk39,
Wdr73, Ano2, Ocln, Adamtsl4, Pirt, Rap1gap2, Snrpb2, Pex5, Peg3, Csrnp3, C4ORF46, Jade2, Pla2g2d, Eln, Pld2, Cadm3, Lrrc32, KIAA0368, Mavs, SPATA8, Thbd, Strn, Ghsr, Usp8, Mpc2,
Fubp3, Homer2, Pnma8a, Gnb5, Zbtb10, Dstyk, Palld, C10ORF76, Yod1, Trim32, Dnal4, Sash1, Secisbp2l, Adcy6, Susd5, Cep68, Usp7, Rgs6, Crkl, Arhgap44, Ipmk, Gna12, Fosb, Exoc7, Sardh,
Far1, Smurf1, Acad10, Lyz1, Lhfpl2, Mcc, Lrrc55, Mrpl22, Mrps27, C8ORF34, Lpin2, Itgb5, Wasf2, Grb2, Stk35, Lonp2, Tmem168, Iglon5, Ubqlnl, Jam3, Cldn23, Klf3, Mpzl2, Galr1, Kcnip3,
E2f3, Dhx15, Lrp4, Lamb3, Gapvd1, Ptpn3, Plcb4, Hlcs, Tom1l2, Fbxl3, Mxi1, Gba2, Tacc2, Cpped1, Slc13a5, Yipf5, Sh3bp5l, Pus10, Zfp385c, Fnbp1, Srp19, Osbpl3, Wdr47, Gdap1l1, Gsdma,
Klf12, Lpin1, Rab43, Lrrc20, Agps, C2cd2, Enox2, Mecp2, Smg1, Ddhd1, Rps6ka3, ZNF248, ACSM2A, Map7, Hsdl1, Pabir1, Irf9, Axdnd1, Lsamp, Tada2b, Ppp2cb, Slc28a1, Litaf, Als2, Dusp4,
Prkcq, Sp4, C12ORF49, Cd93, Abcg4, Ensa, Spata13, Islr2, Pdxk, Cox8a, Atxn1, Ppih, Spats2, Cacna1c, Gpd1, Banp, Ncoa7, Slc30a9, Kpna3, Eif4a1, Tmem63c, Usp12, Fmo2, Pfkfb2, Celf5,
Chst3, Rnft2, Gsk3b, Fbxl20, Ptp4a1, Ears2, KRTAP12-2, Kazn, Snx20, Msto1, Slc18a2, MFSD4B, Scn3b, Plxna3, Kcna1, Zbtb38, Cldn11, C20ORF24, Mlxip, Slc24a4, Arl3, Tnfrsf1a, Bcl9l, Tmem233, Agt,
Zfp82, Sgsm1, Dpysl3, Hs3st2, Zbtb8b, C8ORF86, Fdx2, Pole3, Slc6a1, Wscd1, Cacna1g, Porcn, Glra3, Srpx2, C17ORF50, App, Kcna7, Zic1, Dnajc18, Rhbdl3, Ndst1, Uqcc1, Anapc16, Foxm1, Pou3f2,
Otub2, Glyr1, Col12a1, Pigt, Pitpnm2, Prdm12, Rnase13, Zfp523, Clgn, Ptprt, Rnf8, Tet3, Syngr1, Smcr8, C8ORF46, Slc48a1, Spint2, Ell, Tldc2, Nfyc, Ark2c, Wdr54, Npr3, Vnn1, Pwwp3b,
Arsj, Stx1a, Ccdc71l, Lage3, Gxylt1, Antxr2, Tspan17, Srek1ip1, Kank4, Scube3, Ripply1, Kcnj12, Acss2, Epb41l1, Bmf, Kcnd1, Cops7a, Hdac9, Synrg, Blcap, Ankrd49, Aurkc, Megf6, Tnrc6b, Slc17a9,
Foxl1, Synm, Plxna2, Eif3i, Arhgef9, Ago2, Fech, Adarb1, Samd5, Nedd4l, Nudcd3, Rad54b, Cd226, Cav1, Lrig1, Fbxo28, Pheta1, Fstl4, Trak1, Rnf141, Zfp36, Ppm1a, Rnf149, Cybrd1, Has1, Lingo1,
Slc39a11, Dpagt1, Daam2, Egfl7, Gnrh1, Atg9a, Col5a1, Dctn5, Tmem258, Cit, Tmem154, Fis1, Cxcl13, Kif3c, Pbx1, Upk1b, Fam3d, Opn3, Nalf2, Oas2, Csmd2, Epb41l2, Rtl9, Htatip2, Mturn,
Cttnbp2nl, Ube2d4, Specc1l, Ntn1, Plrg1, Cers5, Hoxa3, Isoc1, Agmat, Laptm5, Mgat1, Prrt1, Hvcn1, Setbp1, Atxn7l3b, Pmp2, Adora1, Metap1d, Ppfia4, Elk1, Myo1b, Pdzd7, Wscd2, Ca13, Jmjd6,
Cnot7, Dtx1, Peli2, Atrnl1, HLA-DRB4, Rap1gap, Ubn2, Tspan33, Slc24a1, Zmiz1, Mars2, Reep5, Foxd2, Papolb, Itih5, C16ORF70, Cfap263, Arb2a, Evi5l, Dclk1, Rab8b, Samd8, Blk, Rnase1, Ccdc120,
Timcc, Slco4c1, Mcmbp, Hmx1, Adrb3, Rapgef5, Smg5, Vps36, Th, Ripk2, Nell1, DEFB110, Mtor, Cd274, Igf1r, Nxph3, Stat5b, Lypla1, Lrrtm2, Zfp704, ZNF384, Nfkbid, Tef, Shisa2, ACSM2B,
Ssh2, Abat, Ntrk3, Kcnh3, Septin8, Foxj2, Jdp2, Edn3, Gsg1, Hapln1, Gfra1, Cyp2u1, Vamp1, Pcgf5, Nfasc, Xcl1, Set, Epha2, Cstf1, Hipk1, Klhl36, Borcs7, Pcdh19, Rnf41, Myo6,
Ulk1, Rassf6, Spry4, Clybl, Gpr161, Lzts3, Chd7, Tbx18, Edem3, Rassf2, Ppargc1b, Rtl5, Dync2li1, Abcc4, Arhgef6, Ccdc89, Chrna2, Gria4, Cables1, Prpf4b, Creb1, Psd3, Dynlt5, Klf8, Cdh10,
Arhgap32, Axin2, Gpr82, Rps6ka2, Mgrn1, Ccdc6, Wdr46, Rimbp2, Cldn2, Aif1l, Ralgds, Cmtm6, R3hdm2, Cul3, Agpat1, Tmem174, Fbxo33, Rbfox2, Zfp422, Dmd, Pik3cg, Myo7a, Grid1, Ywhab, Sh3gl2,
Chst15, Serpine1, Enpp4, Dyrk1a, Cacng2, Tmbim1, Cog3, Zc3h18, Tshz2, Pbld1, Csnk1d, Syap1, KIAA0586, Fam180a, Erp27, Saxo2, Phkg2, Arpin, NXPE1, Nsd2, Cnga3, Phf2, Shisa6, Glrx, Rspo4,
Ppard, Ppp1r12b, Slc25a28, Fam168b, Septin3, Alg2, Tcf3, Srl, Chst11, Tspan9, Cyfip2, Ly6h, Arhgap23, Cbfa2t3, Anxa11, Gnb4, Rnf144a, Poldip2, Ank1, Micall1, Nccrp1, Papola, Cfap44, Tacc1, Plpbp,
Bcdin3d, Tusc2, Lmbr1, ZNF3, Zbtb9, Acap1, Lamc1, Cpt1a, Gata3, Rab5a, Appl1, Tbc1d12, Prf1, Mpped1, Slc35b3, Frmd4a, Itprip, Tmem242, Sec62, Nxf1, C2cd5, Hdgf, Timm8b, Brd4, Tfec,
Tmem181a, Kmt2a, Kmo, Hapln4, Kcnq4, Prdm9, Lamp2, Bach1, Stc2, Mpeg1, Sf1, Nr5a1, Slc12a4, Sohlh1, Pter, Syt14, Abhd4, Esco1, Rcor1, Pcyox1, Myo7b, Cnot6, SERPINA3, Fmn1, Aldh1l2, Cnp,
Pard3b, Nrg2, Rprd2, Lrrc15, Disc1, Trim14, Bin3, Bcl9, Bend4, Tll2, Shc3, Tshz3, Dnajc16, Med12l, Tlx2, Ssh1, Oxtr, Nek8, Rassf1, Tle3, Bet1l, Tial1, Hmga2, Bicd2, Gda,
Mtmr12, Vcpkmt, Mrpl19, Fli1, Fev, N4bp1, Gpr107, Dnaja4, Ylpm1, Dnajc13, Ube2e2, Mobp, Cdr2, Dtl, Il15ra, Prkce, Jph3, Hsd17b11, Tmem132b, Hoga1, Sftpb, Arrb1, Mpzl1, Hectd4, Smg6,
Rbm26, Phactr2, Adamts18, Mapkap1, Bzw2, Cbln1, Akt3, Rbpms2, Gpatch2l, Tmprss11b, Rbpms, Zmat2, Erc1, Rnase9, Foxo3, Fam163a, Gpalpp1, Vsir, Cux1, Iyd, Kifc3, Ptpru, Slc23a1, Stac, Map3k9,
ZNF862, Enpp1, Gabra4, Fam110b, 1700024G13Rik, Apbb2, Slc45a3, Dgkb, Plagl1, Itgb8, Rbm18, Slc34a2, Ttpal, Nup98, Atp8a1, Eif4b, Ajap1, Hif3a, Mb21d2, Plekho2, Ccdc50, Ache, Anpep, Fgf11, Rasgrf2,
Brwd1, Pithd1, Aak1, Rhog, Cfap97, Mbd2, Lemd2, Mier3, Uvrag, Stx17, Dhx33, Slc7a14, Gask1a, Git2, Ptgs1, Pygo2, Pcca, Nuak1, Sdc3, Erc2, Prr18, Uhmk1, Nomo1, Heg1, Btbd9,
Spef1, Gna13, Zfp106, Asap1, Foxi2, Lancl1, Sox13, Naa50, Ankrd33b, CYP2C8, Clstn2, Hcfc2, FPGT-TNNI3K, Kansl3, Mbtps1, Cald1, C10ORF99, Qrsl1, Cbll1, Ndst3, Hspa13, Cep135, Ate1, Scn4a, Pskh1,
Slc38a9, Smim15, Kcng3, Ppp1r10, Mllt1, Il11ra1, Pik3r2, Osmr, St6gal2, Maml3, Kctd17, KIAA0355, Ubl3, Ptk2b, Ak1, Cemip, Foxj3, Pgr, Vopp1, Calml3, Spsb1, Tmem129, Ano7, Smarcc2, Sorbs1,
Cog6, Nfatc2ip, Col18a1, Ccdc117, Abcf1, C5ORF24, Icmt, Cplx3, Prss53, Fbxl18, Acbd3, Slc35e1, Prkch, Mdga1, Ffar2, Hipk2, Nexmif, Chst14, Ino80d, Rassf8, Msantd3, Phldb1, Rreb1, Tbc1d10b, C2ORF72,
Rimkla, Pds5b, Fgfr4, Hunk, Map4, Lef1, Rwdd1, Adcy1, Vat1l, Mdfic, Macroh2a2, Pde5a, Fxn, Nsfl1c, Cdx1, Pcdhb9, 6430548M08Rik, Aar2, Tlcd4, Vps29, Mapk14, Nherf2, Scn5a, Ttc38, Gid4,
Tspoap1, Otulin, Syt2, Ttc7, Fam217b, Alg10, Stat3, Colgalt1, Slc4a10, Tram2, Pafah1b2, Srcin1, Bcl2, Fbxo41, Kcnq5, Map3k11, HTR3E, Faxc, Cxcl12, Fam43b, Jmjd8, Cep44, Senp1, Irak3, Satb2,
Sbk1, Bicral, Elovl7, Creb3l2, Slc41a3, Gucy1a1, Lsm11, Retreg1, Slc30a8, Elavl1, Fiz1, Fam193b, Brms1, Mbp, Gnb3, Psmd13, Klf6, Srgap1, Lmln, Eya1, Stx18, Fhip2a, Sema5a, Hira, Ppm1k,
Sdk1, Fam161b, Manea, Arid3b, Atp8a2, Zzef1, Elmod2, Jak2, Htr4, Pde4d, PNLIPRP3, Plxnc1, Btbd2, Nr5a2, Mcrs1, Tmem33, Gale, Fbxo10, Agpat3, Fam222b, Inpp5d, Cox4i2, Nr2c2, Tmem167b, Wdr33,
Foxn3, Akap13, Ap1ar, C12ORF66, C12ORF43, Mapt, Rest, Crebl2, Prrc2c, Rnf39, Rab3il1, Gpam, Prkca, Ferry3, Dbndd1, Ccng2, Tnni3k, Dpp6, Tgm2, Ddc, Nploc4, Camk2a, Kctd10, Kdm3b, Arhgef7,
Dnajb12, H2bc21, Nkx2-2, Atp1b3, Cramp1, Lonrf1, Ccnd2, Sstr2, Ubp1, Glis3, Tmem61, Sack1a, Mtmr11, Cldn12, Sox4, Kcnb1, Spred2, Adam17, Tap1, Ola1, Gpx8, Cftr, Uck2, Bnc2, Ppp2r5c,
Stx5a, Rnf128, Telo2, Cdkn1a, Scamp1, Slc22a7, Crtc1, C17ORF102, Pogk, ISY1-RAB43, Coq10b, Tmtc1, Zdhhc8, Amdhd2, Asb13, Mphosph9, Epm2aip1, Ttc33, Fbxo44, Ppp6r1, Vps37d, Tbc1d24, Dio3, Vipr1, Cnnm3,
Reep3, Smad4, Ntsr1, Hnrnpc, Nmt1, Atg2b, Npepl1, Hars2, Kank2, Ikzf2, Pabpn1l, Nav2, Ctif, Pou4f2, HLA-DRB5, Prrg1, Stk3, Gpr37l1, Baz1a, Capza1, Fto, Pagr1a, Pmf1, Lmo3, Iqce,
Il6st, Slc7a1, Clba1, Rap1gds1, Synpo, Atp2b2, Vtcn1, Thy1, Arhgap33, Clu, Phf21a, Srd5a3, Meox2, Fem1c, Cd59a, Fam216b, Tpcn2, Zfyve28, Hdac7, Dmtf1, Bcl2l11, Ppp1r11, Rxrb, Pstpip1, Diaph2,
Nap1l1, Pak3, Zbtb39, Calb2, Rpia, Mesd, Klf17, Clic5, Nr1i2, Kcnt1, Fbxw11, Gja3, Celf2, Paqr7, Lmtk2, Adora2b, Ubr2, Hexim2, Ankrd50, Dnm3, Svop, Sema6a, Mrgbp, Prkcb, Dlx1,
Rpp30, Rap2b, Epb41l5, Erbb2, Tada3, Eif4ebp2, Slc25a24, Vwa5b1, Ndfip2, Cbx2, Arhgef11, Fam219a, Glcci1, Pds5a, Patl1, Tspyl1, Kcnab2, Niban1, Zfp37, Itga6, Il17d, Sh3pxd2a, P2ry1, Men1, B4galt1,
Slc38a1, Sult4a1, Kcna6, Gckr, Zfp3, Slc29a3, Slc7a4, Aph1a, HLA-DRB1, Sh3pxd2b, Acvrl1, Csnk1g1, Pla2g2f, Abhd17c, Cnksr3, Tec, Rcsd1, Zbtb47, Phox2b, Qrich2, Cep350, Pde4b, Aqp2, Mtx3, Itpripl2,
Kcnj6, Mdm4, Mxra7, Fibcd1, Ppm1m, Tmem240, Gpr180, Erln, Mgat4a, Tcf4, Tfap2b, C2ORF68, Pnkd, Atp11a, Selenoi, Stx11, Cmtm4, Vapb, Vps13b, Rab31, Hspa12a, Gabarapl1, Tmem151a, Rnf157, Pdgfd,
Ankrd6, Cdc25a, Sae1, Endod1, Eloa, Dcaf10, Mfsd11, Adam11, Inka2, Atp5mc2, Hes5, Slc6a6, Mlec, NOMO2, Shmt1, Ust, Rnf180, Morn4, Serpinb5, Cadm1, Adam12, Atoh8, Ppt2, Samd12, Hoxd13,
Zdhhc2, Stxbp1, Rnf2, Plxna4, Prlr, Ino80, Man2a2, Zfp91, Aff2, Angpt1, Aldh6a1, Peg10, Chrna4, Prdm2, Sim2, Slc22a23, Traf3, Kcnj15, F11r, Sec14l3, Epb41l4b, Cgref1, Onecut2, Slc27a1, Zdhhc22,
Cep63, Csrnp2, Dlgap2, Cd82, Smg7, Fgf17, Pigs, Nkx3-1, Twsg1, Slc52a2, Pdyn, Tcta, Ucn2, Gbp2b, Pld1, Galnt13, Thsd4, Cdkn2d, Osbpl6, Rspo1, Kmt5b, Cacng4, Recql5, Cul4b, Grn,
Grin3a, Sac3d1, Chdh, Parva, Foxd1, Chd9, Hmgxb4, CCNI2, Tmprss13, Ryk, Ush1g, Itpr2, Lif, Lrrc61, Bbs4, Sertad2, Snph, Lrrc10b, Tpd52l1, Sec14l2, Cd74, Tnpo1, Synj2bp, Man1a2, Myo1f,
Tmem220, Pts, Ddr1, STON1-GTF2A1L, Neurl1b, Nfx1, Cdk6, Lad1, Dcaf7, Spink5, Fbxo34, Ing5, Kif3b, G6pc1, Atp2a3, Farp2, Vgll2, Rab4a, Cbl, Btbd7, Rgs17, Cux2, Sprr3, Mms22l, Acsbg1,
Patj, Caln1, Kmt5a, Cacna1i, Htra3, Slco1c1, Slc37a4, C18ORF63, Kat2b, Nsd3, Baz2b, Ablim1, Lrp12, Ak3, Ptgis, Slc38a12, Tlcd5, Apba2, HCAR3, Irx6, Uhrf2, Mxd4, Arhgef18, Arnt2, Slit1,
Got2, Epb41l3, Nxt2, Acvr1c, Rorc, Golgb1, C10ORF71, Cdc42ep2, Negr1, Cdkal1, Cerk, Arih1, KRTAP20-3, Gnat1, Rlim, SMR3B, C6ORF106, Kat6a, Cacna1s, Ppp1r9a, Insyn2a, Ksr2, Slc35h1, Ncoa2, Atp6v0e2,
Rfk, Sik3, Cyb5b, Dad1, Cdc42ep3, Six4, Cx3cl1, Tmem26, Sash3, Zbtb43, Snrk, Dnai4, Ak2, Rab11b, Bag2, Pcdh9, Ddx5, Or9q1, Crhr2, Syp, Cldn19, Kcmf1, Cav3, Klf7, Eda2r,
Fjx1, Zfp36l1, Galnt1, Nxpe3, Phlpp2, Tbpl1, Hoxa1, Paqr9, Ocrl, Soat1, Gpx5, Tpp1, Ube2g1, Sufu, Ypel1, Dcun1d4, Pdgfrb, C11ORF87, Hcar2, Wnk3, Maf, Tmem86a, Lyrm9, Dcaf12, Atxn7,
Runx3, Kif1b, Pnrc2, Slc25a44, Nipsnap3b, Arf1, Spred1, KIAA1522, Crb2, P2rx1, Selenom, Prkrip1, Lpl, Stag2, Vps9d1, C22ORF46, Ammecr1, Ppp1r14c, Rnf38, Nrm, Mon1b, Dnajc25, Pxn, Stn1, Fabp2,
Gpr179, Tspan11, Lhx3, Opa1, C21ORF91, Nos1ap, Cysltr2, C9ORF163, Zfp800, Msc, Col6a3, Tmem8b, Senp5, Nsd1, Desi1, Lhpp, C2cd3, Slc17a5, Vcf1, Fundc1, Tbc1d30, Ncor2, Nr3c2, Mcts1, Nckap5,
Ppil6, Myh7b, Dcun1d5, Unc5d, HLA-DRB3, Spon1, Arel1, Frmpd4, Parp16, Hap1, Mcam, Gcnt1, Gtf2b, Rbmx, St8sia2, Slc2a4, Carhsp1, Lrch1, C1qtnf6, Mr1, Phactr4, Clip1, Prr14l, Col26a1, Flvcr1,
Tspyl4, Nptx1, Enc1, Xpnpep3, Hgfac, Fam222a, Mtfr1l, Atp1a3, Cdk14, Ppara, Cds2, Baiap2, Mpped2, Wipi2, Chd5, Thrsp, Mtmr10, Cpne5, Nup54, Rcc2, Scrt2, Rarres2, Arl8b, Mbnl3, Rrp7a,
Celf1, Il17rd, St3gal2, Celsr1, Stxbp5, Slc30a2, Otx1, Tceanc2, Ttc22, Tmem127, Alpk3, Opn1mw, Runx1, Nphp3, Mtf1, Slc38a2, Atg13, AW554918, Gprin1, Mapk15, Col8a2, Eef2k, Phf24, Vamp2, Sdc2,
P2ry10, Alx4, Olig1, Mybl2, Klhl31, C15ORF56, Rab22a, C20ORF27, Mtx1, Enam, Rapgef4, Atp5f1d, Tm7sf3, Cdk19, Pawr, Pde4a, Lta, Selenoo, Calm3, Phf20l1, Atp5if1, Acap2, B3galt5, Lmtk3, Nrip1,
Tub, Snx29, Hlf, Slc1a4, Prrg4, Bcl6b, Ubl4b, Ints9, Olfm2, Gypa, Mvb12b, Ppp1ca, Rgs3, Pou2f3, Ldlrad3, Sh3bgrl2, Cldn15, Tnfaip2, Slc5a3, Usp38, Fzd10, Gata2, Stk32b, Ctbp2, Ezh1,
Ccdc190, Gys1, Mettl8, Dsc1, Rgs5, Gng11, Sox6, Slc25a29, Ccdc85c, Tyro3, Farp1, Slc1a2, Zfp574, Sorl1, Mrps35, POM121C, Bag5, Ttc9, Sys1, Prep, Pla2g2a, Ppfia1, Mkx, Dnajb1, Ryr2,
Ablim3, Abi2, Rnf222, Ehmt1, Ciao1, Thap3, Ncs1, Klhl41, Kcnh1, Clic4, Adck5, Dock4, Tmem132d, Chd2, Bbof1, Poglut1, Kcnma1, Bmp7, Cldn18, C12ORF75, Syt6, Tmem51, Stk16, Hilpda, Nat14,
Arfrp1, Cdc50a, OPRPN, Rexo1, Ampd3, Engase, Man1a, Cul4a, Zfyve1, Ndufa2, Mxd1, Pde4dip, Aldoc, Egr1, Zhx1, Pls1, Col4a4, Shc1, Creg1, Psmb5, Anks1b, Chrnb4, Gclc, Sod3, Nkd1,
Tfdp2, Cimap3, Myl10, Rapgefl1, Tmprss3, Foxp4, Dennd1b, Ly6g6c, Khdrbs2, Lamtor1, Cmip, Vapa, Cab39l, Dpy19l3, Ifnk, Leap2, Bspry, Dhrs2, Snx27, Ptprz1, Tmem184b, Serinc5, Ralgps1, Arhgap26, Kat14,
Abcb11, Ankrd13c, Krtap12-23, Sema4a, Pold3, Hmg20b, Mertk, Ca5b, Erg, Exoc4, Gramd2b, Nav1, Dgcr8, Zfp507, Zc3h7b, Slc19a2, Erp44, Zfp879, Zfp652, Cish, Laptm4a, Zfp93, Elf4, Sorbs3, Cnst,
Zfp592, Zfp553, Cacfd1, Capns1, ZNF395, Yaf2, Ttyh3, Triqk, NOMO3, Ranbp10, Sec14l5, Ikbke, Nt5dc3, Thap11, Spag9, Impact, Etv6, Plek, Cdsn, Rfx2, Zmym4, Atp10d, Mccc2, Rundc3b, SLC35E2B,
Cobl, Ankrd52, ZNF282, Sema4g, Dcph1, Npnt, Gpn1, Nfatc4, Kcnc4, Tbc1d4, Psapl1, Dcx, Spryd3, Mlx, Tnni1, Cask, Trmt61a, Dtd2, Map4k4, Med13l, Hdac4, Rora, Crtap, Aqp1, Bace1,
Smc1b, Ddah1, Kbtbd13, Rab3b, Tpk1, Ccdc169, Klhl24, Slc8a3, TRL-AAG2-3, Sox11, Spock2, Ap3m1, Anks6, Dpysl2, Ptgr2, Ppfia3, Rab27b, Nacc1, Dgke, Lhx1, Rflnb, Irf2bp2, Snx19, Pmepa1, Phc3,
Fchsd1, Smco3, Slc1a1, Pnpla2, Ccdc106, Arnt, Oc90, Dcun1d2, Smurf2, Mapk8ip3, Reps2, Ifnar2, Sh3kbp1, Slc41a1, Begain, Rbl1, Plekhm3, Dusp8, Prpf40b, Sdc1, Slc15a3, Arhgap42, Rxra, Igf2bp1, Fbxo21,
Sar1a, Tpsb2, Itga10, Nup62cl, Krt71, Fbxo45, Mrtfb, Wdr7, Foxk1, Pkm, Stau2, Marcks, Tent4a, Polk, Rbmx2, Ezr, Clmn, Hoxa9, Amd1, Tango6, Ptpre, Zfp609, Ubxn2b, Slc38a4, Pla2g4c, Slc9a8,
Mthfr, Dnal1, Crls1, Ddx21, Proser2, Gipc3, Axl, Rd3, Rictor, Snx21, Pde2a, Nmnat2, Fkbp5, Atf5, Pax5, Nsun4, Hk1, Ccng1, Fosl2, Cipc, Als2cl, Kcnc1, P2rx4, Sgsm2, Ryr3,
Tpm2, Ndufc2, Hes2, Snx3, Ctrl, Gm50487, Heatr1, Rac2, Atrx, Setd2, Erbb4, Nlrc3, Tspan14, Ywhaz, DEFB119, Samd3, Bank1, Tmem260, Irs1, Wdfy3, Rims3, Reep1, Rbfox3, Pex19, Slc22a3,
Ephb1, Sec14l4, Yap1, F7, Rbms2, Polr3h, Gigyf1, Klhl18, Sorcs2, Klhl3, Gpr17, Osbpl10, Cep57l1, Adamts5, Me3, Ctdsp1, Uaca, Slc16a9, Rassf5, Cbfa2t2, St3gal4, Mynn, Gpsm1, Cdkn3, Igdcc4,
Gdap2, Pdgfc, Slc6a8, MCF2L2, Rasl10a, Tgfbr3, Atp2a2, Pon2, Asic1, Serinc2, Hpca, Ankrd17, Crppa, Ptprj, Tcf7
